# SNO(S)RNA-CONTAINING RIBONUCLEOPROTEIN COMPLEX

Organism: Homo sapiens
Source: Enrichr library COMPARTMENTS Curated 2025
Set type: proteins located in a subcellular compartment
Resource: https://compartments.jensenlab.org/Search

Genes (22):
DKC1, FBL, FBLL1, GAR1, LSM6, MPHOSPH10, NAF1, NHP2, NLRP2B, NOP10, NOP56, NOP58, POP5, POP7, PYDC1, RPP25, RPP25L, RPP30, RPP40, RRP9, SNRNP40, SNU13
